Organism: Homo sapiens
Source: DisGeNET, all sources
Class: Disease or Syndrome

Score 0.3 or more (10):
CRP PPARG PON1 AHR ESRRA ETFDH INS DSG1 HTR2A UPB1

Score 0.1 to 0.3 (22):
HSPA8, PTPN11, CNR1, FABP4, GCG, LEP, PAH, PPARA, PPARD, PRKAA1, PRKAA2, PRKAB1, REN, TNF, UCP1, ADIPOQ, CLOCK, SIRT1, FGF21, RETN, NLRP3, GPBAR1

Score below 0.1, mostly text-mined (912):
CD36, IL1B, IL6, INSR, LPL, PPARGC1A, ANGPTL8, GLP1R, HSD11B1, SERPINE1, SCD, NR1I2, SIRT6, NFE2L2, TP53, FFAR4, AGTR1, CASR, MTOR, GABPA, LCN2, LEPR, PTPN1, SLC2A1, APLN,
FTO, GPRC6A, AGT, APRT, ABCC6, FAH, IAPP, IGF1, NPY, PTH, SHBG, STK11, TLR4, UCP2, GDF15, NR1I3, NR1H4, CXCR6, SIRT3, RNU1-1, PNPLA2, PNPLA3, PCSK9, MIR122, ABCA1,
ACADM, ADRA1A, ADRA2B, ALB, AQP7, BRS3, CDKN2A, DPP4, EDNRA, EPAS1, G6PC1, GHSR, GLA, GPR42, NR3C1, HMBS, NR4A1, HNF4A, LDLR, LMNA, MFAP1, SERPINA1, SSTR4, XDH, CNBP,
FGF23, FZD4, DGAT1, LPAR2, KL, FGF19, LPAR3, ACKR3, LGR6, MRGPRX3, MRGPRX4, GPR151, NRG4, OXER1, MRGPRX1, VN1R17P, GPR166P, PARP1, ADRB3, APOA1, APOE, APP, ARR3, AVP, BGLAP,
CAT, CTNNB1, CXADR, CYP2B6, DECR1, ESRRB, GALT, GCK, MSTN, GH1, GPT, HMOX1, IDH2, IDUA, IL1A, MGAT2, MTHFR, NME1, SERPINF1, PRKAR1A, PTEN, RBP4, SELENOP, SI, SLC22A5,
SPG7, STAT3, TGFB1, TPI1, VDR, NR0B2, MGAM, TRIM13, SIRT4, FETUB, ANGPTL4, EHMT1, GPR119, SLC13A5, ENHO, MIR146A, TRIM72, CXADRP1, ZGLP1, ACACA, ACLY, ADA, GRK2, AGL, APLNR,
AHSG, AKT1, AKT2, ANGPT1, ANPEP, APOB, AQP9, BMAL1, ASS1, ATP7A, DST, CASP1, CHGA, CNTF, COL11A2, CPS1, CPT1A, CPT2, CYP1B1, CYP2C18, ACE, TYMP, ERN1, FGFR1, FKBP4,
FKBP5, FOXO1, FXN, G6PD, SLC37A4, GAA, GALNT3, GBE1, GCGR, GCH1, GNAS, GPR35, FFAR2, GRN, GSK3A, HSD17B10, HIF1A, HP, HSD11B2, HSF1, HSP90AB1, HTC2, IGF2, IL10, IRF3,
IRS1, LBP, LGALS3, MC4R, MAP3K5, MFAP2, MGAT1, MMUT, NBN, NNMT, NOS3, PNP, NUCB2, OGG1, OLR1, OSM, PRKN, PCCA, PCCB, PDK4, PGM1, PIK3CG, PKM, PKNOX1, POMC,
PRL, PTS, PYGM, RARRES2, ROS1, RPS6KB1, SORT1, CCL5, SLC2A4, SLC2A5, SMPD1, SNAP25, SPP1, SREBF1, TM7SF2, NR2C2, TWIST1, TRPV1, NRIP1, KLF11, PDE5A, PEA15, CREG1, SQSTM1, LPIN2,
SCO2, NR1H3, GDF11, CREB3, KAT5, POSTN, CCL27, SCAP, ETHE1, SMUG1, PRDX5, MLXIPL, ADIPOR1, CRBN, WWOX, CDKAL1, TMEM126B, CHPT1, AGTRAP, ABHD6, SEMA6A, TRIB3, CXCL16, ELOVL6, GNPTAB,
MUL1, STEAP4, L2HGDH, MOGAT2, FLAD1, MFRP, ANGPTL6, C1QTNF5, APOA5, TAAR1, CBLL2, ZBTB7C, CERS6, LINC01194, MIR107, MIR148A, MIR17, MIR34A, MBOAT4, HYCC1, D2HGDH, SIRT1-AS, SERPINA3, ACAT1, ACHE,
ACOX1, ACY1, ADCY3, ADCYAP1R1, PLIN2, ADH1B, ADK, ADRA2A, ADRB2, ADSL, AFM, AGRP, AGXT, ABCD1, ALOX15, ALPL, AMFR, AMPD1, AMPD2, AMT, ANGPT2, SLC25A4, ANXA2, AOC2, APBB1,
APC, APOC3, FAS, AQP2, AR, ARG1, ARRB2, ARSA, STS, ATF3, ATF4, ATP5F1D, AUH, AZGP1, BAD, BCL2, BCL2A1, BDNF, BIK, BMP4, BMPR2, BRCA2, BTD, C2, C3,
VPS51, CA2, CA5A, CAD, CALCA, CALCR, CASP4, CAV1, CBS, CD14, CD38, CD40LG, CD74, CDH13, CETP, CHRNA2, CHRNA4, CLCN2, CCR5, COL9A1, COL9A2, COL9A3, COMP, KLF6, MAP3K8,
CPE, CRABP1, CRY1, CST3, CTNNA1, CTNS, CTSK, CTSL, CTSS, CYBB, CYP2B7P, CYP2C19, CYP2C9, CYP7A1, CYP8B1, CYP11B1, CYP11B2, CYP21A2, DHCR7, NQO1, DLD, DMP1, DNM2, TRDMT1, ATN1,
DSC3, SLC26A2, DUSP1, DUSP2, E2F1, ECHS1, EDN1, EIF4E, SERPINB1, ELAVL2, EMD, ENO3, ESR1, ESR2, ESRRG, F2RL1, F7, FAAH, FABP2, FANCC, FANCD2, PTK2B, FASN, FAT1, FBN1,
FBN2, FGA, FGF10, FOXM1, FOXO3, FLNA, FLT1, FMO3, FMR1, FOLR1, FPR2, FSHR, NR5A2, NR5A1, GAD2, GALC, GALE, GALK1, GALNS, GATA4, GC, GCDH, GCKR, KAT2A, GHR,
GIP, GIPR, GLDC, GLS, GLUD1, GLUL, GOT2, GPR18, MKNK2, GPX1, GPX3, GRM4, GSK3B, GTF2H1, GYG1, GYPA, GYS2, HADHA, HADH, HBG1, HBG2, HCFC1, CFH, HGF, FOXA2,
HOXA5, HOXD13, HPX, HSPA1A, HSPA1B, IARS1, ID3, IDE, IDH1, IGFBP2, IGFBP4, IGFBP7, IL1RN, CXCL8, CXCR1, CXCR2, IL13, IL17A, IL18, INHBA, INPPL1, PDX1, IRF1, IRF6, EIF6,
IVD, JUN, KHK, LCAT, LIF, LIPE, LPA, LRPAP1, LTA, CD180, SH2D1A, MAT1A, MC3R, MDH1, MDM2, MEFV, MGP, KMT2A, NR3C2, MPO, MTNR1A, MTNR1B, MTTP, RNR2, MT-TV,
MVK, NFATC1, NHS, NPC1, NPPA, NPPB, NPR3, NPY2R, NUMA1, OCA2, TNFRSF11B, OTC, P2RX5, P2RX7, PA2G4, PBX1, PCK2, PDE3B, PDE4A, ENPP2, PGAM2, PGC, PGF, ABCB1, PIK3CA,
PIK3CB, PIK3CD, PIN1, PKD1, PLA2G4A, SERPINF2, PMM2, PPL, PRCP, PRKCB, MAPK7, MAPK8, MAPK9, MAPK10, MAP2K3, MAP2K7, PRPS1, KLK7, PSEN1, PTHLH, PTH1R, PTN, PTPN2, PTPRN2, ALDH18A1,
RAC1, RAP1A, BRD2, RPS19, RXRG, S100A9, S100A12, SAT1, ATXN2, SCN8A, CCL2, CCL4, SELPLG, SFRP2, SFTPD, ST3GAL4, SLC2A2, SLC5A1, SLC5A2, SLC6A3, SLC6A9, SLC12A3, SLC13A1, SLC16A1, SLC22A1,
SLC22A3, SLC22A2, SLN, SNTB2, SOD2, SORD, AKR1D1, SREBF2, SRPK2, SST, STAT5A, STAT5B, SULT1E1, ABCC8, ADAM17, MAP3K7, TALDO1, TAT, TAFAZZIN, HNF1B, TCF3, TERF1, TERT, TFE3, THBS1,
TIMP1, TIMP3, TNFRSF1B, TPH1, TPR, TRPC1, TRPC6, TRPM2, TTR, TXN, TYMS, TYR, TYRP1, UCHL1, UCP3, UMPS, USP4, UQCRB, UROD, UROS, VEGFC, WARS1, XBP1, TRIM25, NPHS2,
TFEB, CUBN, PDHX, MFAP5, AAAS, AXIN1, CMAHP, MAPKAPK5, MKNK1, KLF7, STC2, PSMG1, AOC3, AKR1C3, TNFSF14, TNFSF10, RIPK2, DLK1, CFLAR, CCN5, HDAC3, KAT2B, VNN2, VNN1, SPHK1,
TRPA1, SOCS3, CH25H, XPR1, IL32, GPR55, GLP2R, SLC22A8, CYP7B1, AIM2, EIF2AK3, LITAF, TBPL1, GMFG, NCOR1, NCOR2, IKBKE, KDM4A, HDAC9, BMS1, KEAP1, MVP, MED13, AKT3, PARP2,
NAMPT, SLC25A13, TRIB1, SPRY2, RAMP3, ZMPSTE24, STUB1, WARS2, NOD1, SPON2, PRMT5, FST, STK25, ATG7, LAMTOR5, NPC2, KHDRBS1, GNA13, HPSE, ARID5A, METAP2, LILRB4, LIAS, ADAMTS5, CAPN10,
PARK7, MGAT4A, NLRP1, ZNF365, KLRK1, RPIA, SARM1, PLXND1, STAB1, ARC, RRP8, SIRT5, MMD, SEC14L2, NUP62, PRPF6, TAFA5, PRKD2, TIPARP, TRPC4AP, SPAG8, GALNT8, SLC17A5, NOX1, IL37,
SPINK4, ANGPTL3, RABGEF1, MACROD1, KLF15, DNAJC15, PYCARD, TBK1, MYLIP, CTNNA3, REPIN1, NPC1L1, STOML2, G0S2, DUOX2, NOX4, IL22, TAS2R9, TAS2R13, TRNT1, DCTN4, LEF1, NUSAP1, BFAR, TLR7,
GHRL, ARID4B, IL17D, TM6SF2, GPR84, DUOX1, SLC37A1, FAM3B, TREM2, TERF2IP, DDIT4, RNF186, DLL4, UGT1A1, PRMT6, DHTKD1, CCDC88A, KDM3A, SELENOS, APOM, CFC1, MYDGF, ANKH, METTL3, CCL28,
SLC2A9, COQ9, CD248, RALGAPB, HAMP, PRM3, ACE2, TRPV4, SENP2, ALOXE3, SLC25A19, NIF3L1, GAS5, UBE2O, CIDEC, SMOC2, TNMD, CARD9, CRTC3, PINK1, NLRX1, LIN28A, HDAC11, DHDDS, SLC44A4,
KDM7A, LNPK, TXNDC5, TRIM8, SESN2, BCO2, ARID5B, MAF1, ALKBH7, POLDIP3, KISS1R, DGAT2, MCEE, SIGLEC12, UCN2, IL33, RSAD2, DNER, CAVIN3, SLC22A12, LEAP2, TPH2, GPR139, ARHGEF19, ACVR1C,
FAM3D, IL31RA, PPARGC1B, KLF14, TRIM69, SLC34A3, APCDD1, ADIG, CCDC80, KLB, SLC16A11, ADAMTS18, ACSF3, NLRC3, CRTC2, SLC36A1, IL27, FNDC5, IPMK, IS1, COPD, FDCSP, HCA1, IFNL3, IFNL1,
PGP, TMEM102, GPIHBP1, ABCB5, NMNAT3, IRF2BP2, SLC27A1, MALAT1, TBPL2, MIR10B, MIR125A, MIR130B, MIR144, MIR145, MIR15A, MIR15B, MIR223, MIR30C1, MIR30C2, MIR34B, MIR34C, EIF2AK4, MIR330, MIR375, MIR451A,
MIR410, MIR483, MIR486-1, MIR539, MIR592, HOTAIR, MIR760, H3P36, AAA1, KLRC4-KLRK1, LARP1BP2, RNU6-392P

Disease: Metabolic Diseases
UMLS: C0025517
